Gene set: regulation of receptor recycling
Species: Homo sapiens
Database: Harmonizome dataset GO Biological Process Annotations 2023
Description: Any process that modulates the frequency, rate, or extent of receptor recycling. (Gene Ontology, GO_0001919)
Link: http://amigo.geneontology.org/amigo/term/GO_0001919
Set type: biological process
Association: gene-biological process associations from curated gene annotations
Measurement: association by literature curation

Genes (18):
ANXA2 AP1AR ECE1 KIF16B LAMTOR1 LDLR NSF OCRL OPTN PCSK9 POPDC1 RAB29 RAMP3 SCRIB SNCA TBC1D16 TRAT1 VAMP3
